microRNA set: Pias1
Species: Mus musculus
Database: miEAA, miRTarBase mature

microRNAs (15):
mmu-miR-297b-3p, mmu-miR-329-3p, mmu-miR-340-5p, mmu-miR-362-3p, mmu-miR-466a-3p, mmu-miR-466d-3p, mmu-miR-466e-3p, mmu-miR-466f-3p, mmu-miR-466i-3p, mmu-miR-466l-3p, mmu-miR-466n-3p, mmu-miR-467f, mmu-miR-467g, mmu-miR-669f-3p, mmu-miR-669m-3p
